Organism: Canis lupus familiaris
Source: Gene Ontology annotations
Aspect: molecular function
Evidence codes: IEA electronic annotation

Genes annotated directly (1):
- PDE3A (phosphodiesterase 3A): enables, IEA

GO term: estrogen binding
Binding to an estrogen.
Identifier: GO:0099130
Parent terms: is a hormone binding
